# CEPshVL

Organism: Caenorhabditis elegans
Source: WormBase anatomy annotations

Cephalic sheath, sheet-like processes envelop meuropil of the ring and part of ventral ganglion

Genes expressed here (11):
- inx-13 (Innexin): WBPaper00034741 | enriched, WBPaper00061651
- inx-11 (Innexin;Innexin-11): WBPaper00034741 | enriched, WBPaper00061340
- inx-5 (Innexin-5): WBPaper00034741 | enriched, WBPaper00061340
- nas-11 (Zinc metalloproteinase nas-11): WBPaper00035910
- inx-3 (Innexin-3): WBPaper00034741
- ptr-10 (SSD domain-containing protein): WBPaper00031917 | enriched, WBPaper00061340
- hlh-17 (Helix-loop-helix protein 17): WBPaper00026651; WBPaper00031917 | enriched, WBPaper00056619; WBPaper00061651
- sng-1 (Synaptogyrin homolog 1): WBPaper00039786
- nhr-57 (Nuclear hormone receptor family member nhr-57): WBPaper00003754
- glt-1 (Excitatory amino acid transporter): WBPaper00056619 | enriched, WBPaper00056619; WBPaper00061651
- prkl-1 (LIM zinc-binding domain-containing protein): uncertain, WBPaper00044287

Genes expressed here: enriched, WBPaper00056619 (410):
glb-32, skr-21, pptr-2, gad-3, acs-4, C09E8.1, W04B5.3, cdk-11.1, abhd-5.2, lec-8, clc-1, M02B1.3, nhr-47, cgef-1, C47G2.4, hum-5, lgc-36, frm-10, egl-19, ral-1, elks-1, nhr-110, rhgf-1, ephx-1, xbp-1,
rskd-1, itx-1, cept-1, Y39A3A.3, arrd-7, C53D5.5, nrfl-1, nhr-115, faah-1, fut-8, cdf-1, tag-180, dgn-1, pho-12, C33G3.6, valv-1, gst-16, C40A11.6, tpra-1, acy-2, rsef-1, C23H4.6, asp-8, abt-4, citk-2,
F44E5.4, ire-1, daf-16, eng-1, nhr-207, unc-16, ifc-2, F10E7.9, H27A22.1, plc-2, unc-71, gnrr-2, vps-18, C49G7.12, mab-20, T07D3.5, C40A11.3, rap-1, ecps-1, ncbp-1, dhhc-9, knl-2, gck-1, C53C11.5, rrc-1,
apb-3, dhs-22, acr-21, dli-1, Y37F4.6, pcdr-1, Y73F8A.5, nhr-208, fipp-1, rgef-1, aman-2, jkk-1, sir-2.1, gpa-10, sad-1, C49G7.7, F09G2.8, gst-22, ncap-1, taf-5, acr-2, ZC239.3, hlh-32, ZC328.3, ttll-5,
rabr-1, cdk-8, zig-1, cest-26, atf-2, gls-1, lec-10, ctf-8, C10C5.4, T23G11.4, mbl-1, C18B2.4, Y71H2AM.6, unc-2, F54E4.4, ZC239.4, C52B9.8, W04C9.5, tgs-1, ptp-3, pigm-1, pin-2, ceh-6, snf-11, C03H12.1,
ifa-4, lpd-3, dsh-1, sti-1, ipla-1, R12C12.6, ham-3, nhr-228, T04F3.4, pacs-1, W08E3.4, cdk-4, Y34B4A.2, lec-3, irx-1, seld-1, cic-1, tbc-16, unc-3, gly-2, F54D1.6, paic-1, ttyh-1, tmed-13, gid-1,
decr-1.3, nhr-56, rpa-4, rgs-5, Y73B3A.3, pold-2, paqr-1, tbc-2, B0244.15, cav-2, cel-1, asp-7, uggt-1, gst-6, nhr-231, kcnl-1, C14B1.3, elo-7, C32H11.3, gogo-1, ndx-8, mrp-1, zwl-1, F11C1.7, sike-1,
srdf-3, plc-1, ant-1.2, snx-27, elt-3, cest-8, ubh-1, mocs-1, clec-162, bltp-3B, nhr-232, acy-1, gab-1, C40A11.4, lec-11, metl-9, cyn-8, mbr-1, T09B9.4, glb-16, C49C3.9, lron-5, ham-1, apt-9, F26E4.3,
rpt-1, Y42A5A.1, eor-1, scd-2, Y39E4B.5, C49G7.10, vab-15, cids-2, lec-12, ccb-1, gst-9, cav-1, C07A4.3, cec-1, Y110A7A.9, him-1, T02C1.2, ZK973.11, F26F4.8, lgc-38, nhr-275, srdf-2.2, unc-54, hum-2, kola-1,
stau-1, acs-22, acl-12, ptb-1, cyb-1, lec-9, unc-44, unc-116, C44B12.6, F13B12.6, fndc-1, nhr-183, apm-3, mbd-2, obr-1, max-1, F47D12.3, twk-3, K09D9.1, nlr-1, lrp-2, Y18H1A.11, panl-2, psme-4, tbc-6,
F13A7.11, adr-1, snpn-1, nhr-95, tes-1, C56G2.15, mrck-1, cdc-5L, pup-3, hmg-1.2, Y34B4A.4, fos-1, aip-1, Y24D9B.1, hlh-31, ztf-11, gcp-2.2, C18D4.4, F35C11.2, let-607, Y57G11C.22, use-1, arrd-17, rom-1, vps-45,
K01A12.3, nfyc-1, nmgp-1, evl-18, ari-1.4, C05E11.3, F57B9.3, tank-1, tag-115, slo-2, pdzd-8, citk-1, nas-39, K07C11.7, nhr-178, stim-1, ina-1, fath-1, hsp-4, Y51H4A.13, Y47G6A.5, ZC373.5, clip-1, unc-36, let-502,
ptd-2, nhr-117, jac-1, pif-1, mau-8, tag-191, dhs-26, rpn-11, otpl-3, unc-4, ipla-2, vps-41, igcm-3, lgc-31, pigk-1, vab-10, ace-2, arrd-26, K08F9.3, gpa-2, tig-2, pde-3, tat-5, tent-5, nhr-104,
K08E4.2, twk-13, cpd-2, bra-1, golg-2, flap-1, twk-29, rabr-2, ncs-6, C56A3.4, rsf-1, R03H10.6, rgs-1, oga-1, hcp-6, cest-32, nhr-210, hsp-25, dhc-1, kap-1, nhr-203, grp-1, lin-2, hil-6, lin-11,
C53D6.6, rfl-1, hsp-70, unc-84, swsn-4, T19D12.4, T07D3.4, trpl-2, H40L08.1, rpn-2, mix-1, ver-3, erm-1, swsn-9, cng-3, K08D8.6, such-1, sel-10, viro-2, tag-343, F35C11.3, odd-2, R10F2.6, itr-1, hst-2,
mlc-7, tex-2, rund-1, tbc-18, kdin-1, ggtb-1, Y119C1B.3, twf-2, kin-18, C09F5.3, lron-11, memb-2, F38E9.1, snpc-1.1, cpr-3, asp-4, C02B8.6, mec-6, plp-2, F44E5.5, suf-1, atg-4.1, T14B4.3, crml-1, T05C12.1,
exc-6, sorf-1, rilp-1, ric-19, spc-1, rod-1, glct-6, gst-44, K08D8.4, ceh-44

Genes expressed here: enriched, WBPaper00056619; WBPaper00061340; WBPaper00061651 (11):
nex-3, gst-21, F59F5.7, F31D5.2, let-4, kcc-3, K09G1.1, bug-1, ifb-1, aqp-7, add-2

Genes expressed here: enriched, WBPaper00056619; WBPaper00061651 (8):
gst-12, irk-3, T05A1.5, H14N18.4, fdgt-1, cka-1, ntfc-1, vha-5

Genes expressed here: enriched, WBPaper00056619; WBPaper00061340 (15):
abts-4, C08G9.2, clr-1, djr-1.2, F21D5.9, fmi-1, gmeb-3, hgap-2, igcm-4, lipl-6, nas-13, plx-2, snf-1, T19C3.4, vang-1

Genes expressed here: enriched, WBPaper00061340 (229):
aat-3, acy-3, atf-8, bed-3, blmp-1, C01B10.11, C01F1.5, C04C11.1, C05D9.4, C06A6.7, C06E4.2, C07A9.12, C09F12.2, C09F5.1, C10E2.2, C11E4.6, C11H1.7, C11H1.9, C13F10.5, C13F10.6, C15F1.2, C23H3.2, C27B7.9, C29E4.9, C30F12.5,
cbd-1, cdh-3, ced-6, ceh-18, ceh-30, ceh-31, cepr-104.2, chdp-1, che-14, cima-1, clc-2, clc-5, clc-8, clec-266, clec-65, cnx-1, col-177, col-61, cpr-5, cutl-21, cutl-24, cutl-28, D2030.12, D2096.10, dap-1,
ddo-3, dhs-27, dis-3, drn-1, dyf-4, eak-6, egg-6, egl-38, exc-7, F08G12.11, F10G8.2, F11E6.8, F13E9.11, F13G3.7, F13H10.6, F15B9.6, F16F9.4, F18C5.10, F21G4.1, F28F9.3, F31A3.5, F32D8.3, F34H10.3, F35D2.3, F44D12.6,
F46C3.2, F46G11.2, F48C5.2, F49C5.12, F52C9.5, F53B3.3, F53E4.2, F54E4.3, F55D12.1, F55G1.15, F56H11.2, famk-1, fbxb-101, fbxo-11.2, fmil-1, fmo-2, fmo-4, fox-1, frl-1, fut-6, gcy-22, gldi-7, gln-6, gnrr-6, gpx-5,
grl-1, gst-35, hhat-2, his-48, his-66, hot-4, hot-6, hrg-1, hsp-43, htp-3, hum-10, K02E10.6, K02G10.5, K12G11.6, K12H6.7, klc-1, kxd-1, let-653, lfi-1, lgl-1, lim-7, lin-24, lron-14, ltd-1, M05B5.3,
M117.1, M176.5, mab-21, mab-31, magu-2, mboa-1, mlt-7, mup-4, nas-12, nhr-180, nhr-221, nhr-23, nhr-55, nhr-58, nmrk-1, npr-36, nrf-6, nssp-16, nsy-4, obr-2, pac-1, pbo-5, perm-5, phlp-2, pqn-83,
ptr-15, R05G6.10, R09A8.5, R11G1.2, rdy-2, rgs-7, rig-4, rin-1, riok-1, rme-8, sax-7, scly-1, sel-2, sel-7, sma-3, soap-1, srd-54, srg-22, srlf-31, sru-27, srx-42, srx-76, sul-3, swah-1, syx-2,
T01D3.3, T02E9.6, T03D8.6, T04C12.8, T04G9.4, T05H4.11, T07F12.1, T09B9.1, T10B10.8, T10B5.10, T10C6.10, T15B12.1, T19C4.5, T23B3.2, T23F2.3, T28F12.1, trpa-2, tsp-9, tth-1, txt-3, uig-1, unc-62, unc-83, vab-1, vab-9,
W02B3.7, W03G11.4, W04A8.4, wrk-1, Y110A2AL.4, Y22D7AL.6, Y37A1A.4, Y37D8A.3, Y37E11B.2, Y40A1A.3, Y46H3C.7, Y49E10.10, Y50D4A.10, Y51H7C.12, Y57G11C.31, Y65B4BL.3, Y71F9AL.8, Y71F9B.13, Y71G10AR.4, Y80D3A.8, ZC412.10, ZC84.7, zfh-2, zig-8, ZK512.10,
ZK546.2, ZK896.1, ZK896.5, zmp-5

Genes expressed here: enriched, WBPaper00061340; WBPaper00061651 (42):
aff-1 aqp-2 C07E3.8 C26B9.3 ctsa-3.2 dbd-14 F32A5.4 F38B2.4 F40H3.3 glb-1 gst-10 H05C05.4 hhat-1 hil-7 ifa-1 inx-12 K09F5.6 lact-1 lact-2 lgc-27 lpr-1 lpr-3 lpr-4 lpr-6 M03E7.2
mam-8 mltn-13 nkb-3 pqn-35 pros-1 pugs-4 R08A2.5 T01C8.2 T04C12.11 T13C2.2 T19D12.6 ttr-31 ttr-43 ugt-50 W06A11.1 W09G12.10 Y32G9B.1

Genes expressed here: enriched, WBPaper00061651 (66):
- aldo-2 (Fructose-bisphosphate aldolase 2)
- atp-6
- B0252.3 (Major facilitator superfamily (MFS) profile domain-containing protein;Putative transporter B0252.3)
- BE10.4 (DUF148 domain-containing protein)
- brp-1 (uncharacterized protein)
- C06E7.2 (uncharacterized protein)
- C09D4.1 (putative MFS-type transporter C09D4.1)
- C35C5.9 (Group-specific protein)
- C45G7.13 (Ankyrin repeat protein)
- cal-5 (EF-hand domain-containing protein)
- ctc-1
- ctc-3
- cyp-33A1 (CYtochrome P450 family)
- dhsl-4 (DeHydrogenases, Short chain)
- dur-1 (Dauer Up-Regulated)
- eat-6 (Sodium/potassium-transporting ATPase subunit alpha)
- F14F9.8 (FIP (Fungus-Induced Protein) Related)
- F25D1.5 (DeHydrogenases, Short chain)
- F40F8.1 (UMP-CMP kinase;UMP-CMP kinase 2)
- F44E2.4 (LDL receptor domain-containing protein)
- F46H5.3 (putative arginine kinase F46H5.3)
- F56A4.3 (GST N-terminal domain-containing protein)
- F59B1.8 (CHK kinase-like domain-containing protein)
- faxc-1 (Failed AXon Connections homolog;GST N-terminal domain-containing protein)
- gegf-1 (EGF-like domain-containing protein)
- gst-28 (glutathione transferase)
- gst-33 (glutathione transferase)
- gst-5 (glutathione transferase;putative glutathione S-transferase 5)
- hprt-1 (Hypoxanthine phosphoribosyltransferase)
- K11H12.7 (Protein sleepless)
- M60.4 (MARVEL domain-containing protein)
- mfsc-1 (Major facilitator superfamily (MFS) profile domain-containing protein)
- ND1 (NADH dehydrogenase subunit 1)
- ND6 (NADH dehydrogenase subunit 6)
- nex-1 (Annexin)
- nlp-16 (Histidine-rich glycoprotein-like)
- pmpl-1 (UPF0057 membrane protein F47B7.1)
- pnp-1 (Purine nucleoside phosphorylase)
- R01H10.4 (uncharacterized protein)
- R05A10.2 (Secreted phosphoprotein 1)
- R09E12.9 (DUF4440 domain-containing protein)
- rfip-1 (FIP-RBD domain-containing protein)
- rrn-3.56 (rRNA)
- spig-1 (DUF4473 domain-containing protein)
- srlf-1 (SXP/RAL-2 family protein Ani s 5-like cation-binding domain-containing protein)
- T04F3.1 (Aminotransferase class I/classII large domain-containing protein)
- T05A7.7 (EB domain-containing protein)
- T16H12.9 (uncharacterized protein)
- T19B10.2 (DUF19 domain-containing protein)
- tbb-2 (Tubulin beta-2 chain)
- timp-1 (NTR domain-containing protein)
- ttr-15 (Transthyretin-like protein 15)
- ttr-18 (Transthyretin-like family protein)
- ttr-51 (Transthyretin-like family protein)
- txt-17 (transcellular chaperone signaling (x)cross tissue)
- vab-3 (Paired box protein 6 homolog)
- vha-10 (putative V-type proton ATPase subunit G)
- vha-13 (V-type proton ATPase catalytic subunit A)
- Y105C5B.5 (DUF4440 domain-containing protein)
- Y105E8A.13 (CSN8_PSD8_EIF3K domain-containing protein;Terminase small subunit)
- Y10G11A.1 (5'-nucleotidase)
- Y39G8B.1 (NADP-dependent oxidoreductase domain-containing protein)
- Y69H2.3 (Follistatin-like domain-containing protein;TIL domain-containing protein)
- zipt-2.1 (Zinc transporter ZIP3)
- ZK1320.9 (Acetyl-CoA hydrolase)
- ZK856.7 (uncharacterized protein)

Identifier: WBbt:0004925
Parent terms: is a embryonic cell; is a cephalic sheath cell; part of anterior ganglion (post); part of cephalic sensillum ventral left
